Organism: Mus musculus
Source: MSigDB 2026.2.Mm, Mammalian Phenotype Ontology

Members (28):
- Cd22 (CD22 antigen)
- Myc (Myc proto-oncogene, bHLH transcription factor)
- Zfp574 (zinc finger protein 574)
- Peli1 (pellino 1)
- Fnip1 (folliculin interacting protein 1)
- Cxcl12 (C-X-C motif chemokine ligand 12)
- Parp14 (poly (ADP-ribose) polymerase family, member 14)
- Tlr2 (toll-like receptor 2)
- Smad7 (SMAD family member 7)
- Nfkbid (nuclear factor of kappa light polypeptide gene enhancer in B cells inhibitor, delta)
- Blnk (B cell linker)
- Faim (Fas apoptotic inhibitory molecule)
- Stat6 (signal transducer and activator of transcription 6)
- Micu1 (mitochondrial calcium uptake 1)
- Plcg2 (phospholipase C, gamma 2)
- Fam72a (family with sequence similarity 72, member A)
- Prkcd (protein kinase C, delta)
- Gt(ROSA)26Sor (gene trap ROSA 26, Philippe Soriano)
- Pou2af1 (POU domain, class 2, associating factor 1)
- Sh3bp2 (SH3-domain binding protein 2)
- Adgrg3 (adhesion G protein-coupled receptor G3)
- Terc (telomerase RNA component)
- Sfn (stratifin)
- Spib (Spi-B transcription factor (Spi-1/PU.1 related))
- Bcl2 (B cell leukemia/lymphoma 2)
- Igha (immunoglobulin heavy constant alpha)
- Syk (spleen tyrosine kinase)
- Ets1 (Ets proto-oncogene 1, transcription factor)

Set: MP_INCREASED_B_CELL_APOPTOSIS
increase in the timing or the number of B cells undergoing programmed cell death
Exact source: MP:0008782
